recurrent hypersomnia
Mus musculus, Alliance of Genome Resources disease annotations

A sleep disorder that involves recurring bouts of excessive amounts of sleepiness.

Identifier: DOID:8619
Synonyms: disorders of excessive somnolence; DOES (Disorders of Excessive Somnolence); Excessive Somnolence Disorder; excessive somnolence disorders; Hypersomnia; Hypersomnias
Parent terms: is a Intrinsic Sleep Disorders
Child terms with annotated genes: narcolepsy (11)
Evidence codes: IEA electronic annotation

Associated genes (4):
- Chkb (choline kinase beta): implicated via orthology, IEA based on CHKB (Hsa)
- H2-Ab1 (histocompatibility 2, class II antigen A, beta 1): implicated via orthology, IEA based on HLA-DQB1 (Hsa)
- H2-Eb1 (histocompatibility 2, class II antigen E beta): implicated via orthology, IEA based on HLA-DRB1 (Hsa)
- H2-Eb2 (histocompatibility 2, class II antigen E beta2): implicated via orthology, IEA based on HLA-DRB1 (Hsa)

Further genes annotated to more specific terms (7):
- Atxn3 (ataxin 3)
- Mog (myelin oligodendrocyte glycoprotein)
- Cd40lg (CD40 ligand)
- Hcrtr2 (hypocretin (orexin) receptor 2)
- Dnmt1 (DNA methyltransferase 1)
- Hcrt (hypocretin)
- H2-Aa (histocompatibility 2, class II antigen A, alpha)
